# SNU-2535

Organism: Homo sapiens
Source: Enrichr library DepMap CRISPR GeneDependency CellLines 2023
Set type: genes whose CRISPR knockout reduces the fitness of a cancer cell line
Resource: https://depmap.org/

Genes (284):
POLR1G, KAT7, UAP1, E2F1, TKT, RAB7A, TMCO6, MEX3A, BRAT1, HAPLN2, QRSL1, CNOT7, CAD, GPATCH1, SIGLEC11, CEP85, FAM50A, USE1, GRHL2, DHODH, RAB6A, PRRC2A, LRRC37A2, BIRC6, INTS15,
KRTAP10-9, KCNJ9, PPP2R2A, TUBB4B, NAMPT, UCHL5, ELF2, KLF5, SPAG5, PPP6C, MARCHF9, CADM4, GAB1, TRIM61, AMBRA1, SLC25A38, ARRDC3, WDR48, MYBL2, RCC1L, HNRNPA2B1, HJV, NDUFS1, REV3L, PDK2,
ADAM11, SFTA2, SERINC4, NKX2-1, PTBP1, NFKBIE, PFAS, FAAH, NCOA4, HIKESHI, LDLR, PDZK1IP1, GZMH, GMNN, LENG8, HNRNPA1, UBE2S, TSPAN31, UBA6, CTC1, BCS1L, PFDN4, C3orf38, TOX4, SNRNP48,
MIX23, OR2L5, ZNF658, TEN1, OR7C2, KIAA1143, RAB10, PRB2, ORC3, PSMG1, INTS13, STXBP3, NFE2L2, ABHD17A, OR7G3, SRRM2, PRDM10, DPY30, CIRSR, UBIAD1, PHF12, SMARCD1, ZFAND5, ALDH18A1, HSF1,
NUTM2A, GOLGA6D, DMRTA2, SLC6A8, TSC1, DDA1, ICE2, MED25, ENPP7, PARN, RALGAPA1, NFE2L3, MMACHC, BPNT1, BRPF1, FKBP1A, UBR5, MPRIP, CTDNEP1, ATIC, AQP12B, KRTAP5-3, NDUFA9, OR4C46, TAF1D,
ZNF273, MAPRE1, BTAF1, INHBE, HEXIM1, RASGRP2, FAF2, RHBDF1, ALDOC, WDR73, OR1E2, TBC1D28, TMEM230, ATP23, MT2A, RFC1, KIF18B, OGFR, UXS1, KMT2E, RARG, FAAP20, ELOA, ZFC3H1, TGIF1,
PDCL3, TMEM201, RAB42, USP15, TRIP12, ARHGAP23, GON4L, GATAD2A, LSM12, SGPP1, PRDX2, CA5A, STX4, LIG1, DPY19L2, CHTF8, TRNAU1AP, PDS5A, RFK, ADCY3, UBAP2L, LSM14A, SLC7A5, GART, ACD,
SLC2A1, CNOT2, TEAD1, SP3, OR4D9, NONO, GGNBP2, PLA2G12A, CNN2, JUNB, ARMCX6, THRAP3, RBIS, UFL1, KRTAP19-3, ZFP36L1, AKIRIN1, ITGA3, EML4, SPATA31A7, DLG5, UBA5, KRAS, TLN1, STAT3,
ITGA5, PRPF39, MDM2, BRAP, SHOC2, SETDB1, SOS1, PROCA1, SHLD2, RPL22L1, IMPDH2, ZMPSTE24, CCNC, OR6C6, CXXC1, OR1D5, NAA35, TFAP4, PTDSS1, POT1, CEPT1, SLC3A2, AIFM1, POTEH, TM2D1,
MDM4, RNF212B, MCMBP, ITGB1, LCE1B, UBE2H, FBLIM1, INS, PRSS50, CCDC88B, DDN, LGALS9B, CUL2, POGZ, ODR4, WDR26, XPR1, PCNP, IQGAP1, CTAGE9, FRG2C, MAPK6, AGAP2, BAP1, WAC,
MTR, KIDINS220, UFM1, HAPSTR1, RGP1, HDAC7, ARHGAP11A, POM121, FOSL1, KRTAP5-1, MARCHF5, TDP2, FPGS, ZNF593, CDC25B, TNNT2, STXBP1, RELA, GOT2, CSNK1D, KRTAP10-1, UQCRQ, ALG10B, EAF1, TIAL1,
VCPIP1, SSBP3, MKRN1, DRAP1, OR10A4, CCDC144A, CRYGD, TOR2A, MTRF1L
